Organism: Homo sapiens
Source: Enrichr library DepMap CRISPR GeneDependency CellLines 2023
Set type: genes whose CRISPR knockout reduces the fitness of a cancer cell line
Resource: https://depmap.org/

Genes (268):
ABHD11 ABHD15 ACACA AGAP9 AHCYL1 AHNAK ALX3 AMPD2 ANTXRL AP1G1 APH1A AQP7 ARID2 ARPP19 ARRDC3 ATG16L2 ATMIN ATP13A1 ATP23 ATP5MC2 ATP5MG ATP5PF BET1 BLTP2 BRCA2
BRI3 C12orf56 C17orf58 CA5A CACNB3 CACYBP CAD CASC3 CBX1 CCDC51 CCDC93 CD2BP2 CDC42SE1 CERS2 CHKA CIAO2A CITED4 CLPX CNIH4 CNN2 CNOT2 CNTNAP1 COXFA4 CTAGE9 CXCL1
CXXC1 CYP4F11 CYP51A1 DCP2 DDN DERL1 DERL2 DHODH DNAJA1 DNAJB6 DNAJC19 DUXA E2F3 EDC4 EFR3A EGFR EHMT2 EMC4 ENSA EPC2 EPOP ESRRA F3 FAM25A FASN
FDFT1 FKBP1A FRG2C GJA3 GLRX5 GOLGA6L6 GOLGA8N GOLGA8R GPAT2 GPATCH1 GUCA2A H2AC25 H2AC7 H2AC8 HAO2 HAPLN2 HECTD1 HEXIM1 HK2 HNRNPA1L2 HORMAD1 HSD17B7 IDH3A IER2 IGF1R
IGLON5 IMPDH2 INS IRS2 ITGB1 ITM2B JAZF1 JUNB KCNJ9 KCTD10 KEAP1 KGD4 KLHL11 KMT2B KMT2D KRABD5 KRAS KRTAP10-9 KRTAP5-3 LAGE3 LAMTOR4 LCE1B LENG1 LENG8 LLPH
LSM14A LSS LST1 LTB4R2 MBTPS2 MED10 MED19 MED7 MIX23 MOG MPV17L2 MRPL58 MRPL9 MRPS27 MSMO1 MT1H MT1X MT2A MTF1 MTFMT MTRF1L MYBL2 MYG1 MYO1H MZT2A
NAA40 NACA2 NDUFA13 NFE2L3 NPEPPS NSMCE2 NSRP1 NUDT16L1 NUP58 NUTM2A NXT1 OR10A4 OR10C1 OR1D5 OR1E2 OR4C46 OR4D9 OR4K1 PC PCNX3 PDCL3 PIGH PIK3CA PLEKHM1 PNISR
POLR2M POM121 PPARGC1B PPP4R3A PRDM10 PRRC2A PSME1 PSTK PTMS PTP4A1 PTTG1 PYM1 RBM10 RGPD4 RICTOR RIPK3 RND1 RRAGA RRAGC SAP130 SC5D SCNM1 SDHAF2 SETD1B SETD2
SGPP1 SHC1 SLC25A5 SLC2A1 SLC30A1 SLC33A1 SLC39A10 SLC3A2 SLC4A7 SLC6A8 SLC7A5 SMARCD1 SNRNP48 SNX17 SOWAHC SPAG5 SPINT1 SQLE SREBF2 SSX5 STARD7 STX4 STXBP3 SUZ12 SYNCRIP
TADA2A TAFAZZIN TBC1D10C TECR TLN1 TMEM127 TMEM165 TMSB10 TNNT2 TOR2A TOX4 TRIM43 TSC22D2 TSPYL5 TUBB4B TWF1 TYRO3 UBA5 UBE2V1 UBE3A UFC1 UMPS UQCC3 UXS1 VCF2
VOPP1 VTI1B WDR26 XAGE3 YEATS2 YJEFN3 YPEL1 YWHAG ZC3H13 ZER1 ZFX ZNF273 ZNF285 ZNF468 ZNF506 ZNF91 ZNF98 ZZZ3

Set: WPE1-NA22
